# axon choice point recognition

Organism: Drosophila melanogaster
Source: Gene Ontology annotations
Aspect: biological process
Evidence codes: TAS traceable author statement

The recognition of molecules at a choice point by an axon growth cone; at a choice point the growth cone determines the direction of its future growth.

Genes annotated directly (2):
- ab (abrupt): involved in, TAS PMID:10218152
- beat-Ia (beaten path Ia): involved in, TAS PMID:10218152

Further genes annotated to more specific terms (26):
Abl alpha-Spec beta-Spec comm drl dsx eIF2beta fra fru Galphaq Gyc76C kra lola Nedd4 PlexA Rac1 RhoGAP93B robo1 robo2 Sac1 Sema1a shot sli Sos Trim9
tutl

Identifier: GO:0016198
Parent terms: is a neuron recognition; part of axon guidance
Child terms with annotated genes: axon midline choice point recognition (26)
